GO term: phosphatidylinositol-3,4-bisphosphate 3-phosphatase activity
Species: Rattus norvegicus
Database: Gene Ontology annotations
Description: Catalysis of the reaction: 1-phosphatidyl-1D-myo-inositol 3,4-bisphosphate + H2O = 1-phosphatidyl-1D-myo-inositol 4-phosphate + phosphate.
Identifier: GO:0051800
Parent terms: is a phosphatidylinositol-3,4-bisphosphate phosphatase activity
Aspect: molecular function
Evidence codes: IEA electronic annotation; ISO sequence orthology

Genes annotated directly (1):
- Pten (phosphatase and tensin homolog): enables, IEA; ISO
